establishment of spindle orientation
Canis lupus familiaris, Gene Ontology annotations

Any process that set the alignment of spindle relative to other cellular structures.

Identifier: GO:0051294
Synonyms: orienting of spindle; spindle orientation
Parent terms: is a establishment of spindle localization; part of establishment of cell polarity
Child terms with annotated genes: establishment of mitotic spindle orientation (27); establishment of meiotic spindle orientation (1)
Aspect: biological process
Evidence codes: IBA biological aspect of ancestor; IEA electronic annotation

Genes annotated directly (2):
- LLGL1 (LLGL scribble cell polarity complex component 1): involved in, IBA; IEA
- LLGL2 (LLGL scribble cell polarity complex component 2): involved in, IBA; IEA

Further genes annotated to more specific terms (28):
- A0A8I3P4P5
- A0A8I3P647
- ANKFN1 (ankyrin repeat and fibronectin type III domain containing 1)
- ARHGEF2 (Rho/Rac guanine nucleotide exchange factor 2)
- CCDC66 (coiled-coil domain containing 66)
- CDK5RAP2 (CDK5 regulatory subunit associated protein 2)
- CENPA (centromere protein A)
- DCTN1 (dynactin subunit 1)
- GJA1 (gap junction protein alpha 1)
- GPSM1 (G protein signaling modulator 1)
- GPSM2 (G protein signaling modulator 2)
- HDAC3 (histone deacetylase 3)
- HTT (huntingtin)
- INPPL1 (inositol polyphosphate phosphatase like 1)
- INSC (INSC spindle orientation adaptor protein)
- MISP (mitotic spindle positioning)
- MOS (MOS proto-oncogene, serine/threonine kinase)
- NDC80 (NDC80 kinetochore complex component)
- NDE1 (nudE neurodevelopment protein 1)
- NDEL1 (nudE neurodevelopment protein 1 like 1)
- NSFL1C (NSFL1 cofactor)
- NUMA1 (nuclear mitotic apparatus protein 1)
- PAFAH1B1 (platelet activating factor acetylhydrolase 1b regulatory subunit 1)
- PKHD1 (PKHD1 ciliary IPT domain containing fibrocystin/polyductin)
- SAPCD2 (suppressor APC domain containing 2)
- SPDL1 (spindle apparatus coiled-coil protein 1)
- UBXN2B (UBX domain protein 2B)
- ZW10 (zw10 kinetochore protein)
